GO term: motor behavior
Species: Bos taurus
Database: Gene Ontology annotations
Description: The specific neuromuscular movement of a single organism in response to external or internal stimuli.
Identifier: GO:0061744
Parent terms: is a behavior
Child terms with annotated genes: psychomotor behavior (2)
Aspect: biological process
Evidence codes: IEA electronic annotation

Genes annotated directly: involved in, IEA (5):
NR3C1 TUBA1A VPS54 GRPR SLC1A1

Further genes annotated to more specific terms (1):
- C5H12orf57 (chromosome 5 C12orf57 homolog)
